positive regulation of toll-like receptor 9 signaling pathway
Gallus gallus, Gene Ontology annotations

Any process that activates or increases the frequency, rate, or extent of toll-like receptor 9 signaling pathway.

Identifier: GO:0034165
Synonyms: positive regulation of TLR9 signaling pathway; positive regulation of toll-like receptor 9 signalling pathway
Parent terms: is a regulation of toll-like receptor 9 signaling pathway; is a positive regulation of pattern recognition receptor signaling pathway; is a positive regulation of intracellular signal transduction
Regulates: positively regulates toll-like receptor 9 signaling pathway
Aspect: biological process
Evidence codes: IEA electronic annotation

Genes annotated directly: involved in, IEA (6):
- ADCY7 (adenylate cyclase 7)
- EGFR (epidermal growth factor receptor)
- PTPN22 (protein tyrosine phosphatase non-receptor type 22)
- RSAD2 (radical S-adenosyl methionine domain containing 2)
- SLC15A4 (solute carrier family 15 member 4)
- TASL (TLR adaptor interacting with endolysosomal SLC15A4)
